Glutamate carboxypeptidase II (GCPII)
Therapeutic Target Database, successful target

Gene: FOLH1
Synonyms: Pteroylpoly-gamma-glutamate carboxypeptidase; Prostate-specific membrane antigen; PSMA; PSM; NAALADase I; NAALAD1; N-acetylated-alpha-linked acidic dipeptidase I; Membrane glutamate carboxypeptidase; MGCP; Glutamate carboxypeptidase 2; GIG27; Folylpoly-gamma-glutamate carboxypeptidase; Folate hydrolase 1; FOLH; FGCP; Cell growth-inhibiting gene 27 protein
Class: Peptidase
EC number: EC 3.4.17.21
Function: Has a preference for tri-alpha-glutamate peptides. In the intestine, required for the uptake of folate. In the brain, modulates excitatory neurotransmission through the hydrolysis of the neuropeptide, N-aceylaspartylglutamate (NAAG), thereby releasing glutamate. Involved in prostate tumor progression. Has both folate hydrolase and N-acetylated-alpha-linked-acidic dipeptidase (NAALADase) activity.

Drugs by highest clinical status
Approved: Capromab; PSMA-11 Ga-68; Lutetium Lu-177 vipivotide tetraxetan
Phase 3: BAY 2315497; 177-Lu-PSMA-617
Phase 2: J 591 Lu-177 (modulator); G-202 (inhibitor); ATL101 (modulator); 99mTc-MIP-1404 (modulator); MLN-591RL
Phase 1/2: CAR-T cells targeting PSMA (car-t-cell-therapy); 4SCAR-PSMA (car-t-cell-therapy); MLN-2704; 177-Lu-PSMA-R2; 67Cu-SAR-bisPSMA; 64Cu-SAR-bisPSMA; 177Lu-labelled PSMA-R2; LAVA-1207; Acapatamab; REGN4336; REGN5678
Phase 1: APVO414 (inhibitor); Iofolastat I-124 (inhibitor); PSMA-VRP; PSMA subunit vaccine; 99mTc-MIP-1405 (modulator); GPI-16072 (inhibitor); MT-112; PSMA-targeted tubulysin B conjugates (modulator); BAY-1075553 (modulator); JNJ-63898081; HPN424; MIP-1095; PSMA CAR-T cell therapy; CTT1403; 225Ac-PSMA-617; 177Lu-labelled CTT-1403; 225Ac-J591; 227Th-labelled PSMA-TTC; AMG 340; AMG 160; CCW702; Autologous T-cell therapy
Discontinued in Phase 2: MDX-070
Preclinical: IRX-4 (immunomodulator (immunostimulant))
Investigative: 2-Hydroxycarbamoyl-pentanedioic acid (inhibitor); 2-(2-carboxy-7-mercaptoheptyl)benzoic acid (inhibitor); 3-(2-carboxy-6-mercaptohexyl)benzoic acid (inhibitor); 4-(2-carboxy-5-mercaptopentyl)benzoic acid (inhibitor); 3-(2-carboxy-4-mercaptobutyl)benzoic acid (inhibitor); 2-(2-Hydroxycarbamoyl-ethyl)-pentanedioic acid (inhibitor); J591-Ac-225; 2-(3-carboxybenzyl)succinic acid (inhibitor); PMID15027864C8d (inhibitor); PGI-02749 (inhibitor); 2-Mercapto-pentanedioic acid (inhibitor); 2-(4-Mercapto-butyl)-pentanedioic acid (inhibitor); 2-Phosphonooxy-pentanedioic acid (inhibitor); 2-benzyl-5-mercaptopentanoic acid (inhibitor); 2-(2-Mercapto-ethyl)-pentanedioic acid (inhibitor); 3-(2-carboxy-3-phosphonopropyl)benzoic acid (inhibitor); 2-(3-carbamoylbenzyl)-5-mercaptopentanoic acid (inhibitor); 2-Mercaptomethyl-pentanedioic acid (inhibitor); 2-(3-cyanobenzyl)-5-mercaptopentanoic acid (inhibitor); 3-(2-carboxy-5-mercaptopentyl)benzoic acid (inhibitor); 2-Hydroxycarbamoylmethyl-pentanedioic acid (inhibitor); MDX-1147 (modulator); 3-(2-carbamoyl-5-mercaptopentyl)benzoic acid (inhibitor); 99mTc-MIP-1340 (modulator); CTT-54 (modulator); 3-(1-carboxy-4-mercaptobutoxy)benzoic acid (inhibitor); 2-(3-Methylsulfanyl-propyl)-pentanedioic acid (inhibitor); 2-(5-Mercapto-pentyl)-pentanedioic acid (inhibitor); 2-(2-carboxy-5-mercaptopentyl)benzoic acid (inhibitor); 3-(2-carboxy-3-mercaptopropyl)benzoic acid (inhibitor); 3-[(1-carboxy-4-mercaptobutyl)thio]benzoic acid (inhibitor); 2-PMPA (inhibitor); 2-(3-Mercapto-propyl)-pentanedioic acid (inhibitor); 5-Mercapto-pentanoic acid (inhibitor); MIP-1375 (inhibitor); 2-(2-Phosphonooxy-ethyl)-pentanedioic acid (inhibitor); 99mTc-EC-0652; 2-(3-Hydroxycarbamoyl-propyl)-pentanedioic acid (inhibitor); [3H]quisqualate (inhibitor)
